Disease: leukostasis
Species: Drosophila melanogaster
Database: Alliance of Genome Resources disease annotations
Description: Abnormal intravascular leukocyte aggregation and clumping often seen in leukemia patients. The brain and lungs are the two most commonly affected organs. This acute syndrome requires aggressive cytoreductive modalities including chemotherapy and/or leukophoresis. It is differentiated from LEUKEMIC INFILTRATION which is a neoplastic process where leukemic cells invade organs.
Identifier: DOID:12986
Synonyms: Leukostases; Leukostasis Syndrome; Leukostasis Syndromes
Parent terms: is a leukocyte disease
Evidence codes: IEA electronic annotation

Associated genes (4):
- Ance (Angiotensin converting enzyme): implicated via orthology, IEA based on Ace (Rno)
- Spn85F (Serpin 85F): implicated via orthology, IEA based on SERPINF1 (Hsa)
- Acer (Angiotensin-converting enzyme-related): implicated via orthology, IEA based on Ace (Rno)
- CG43366 (uncharacterized protein): implicated via orthology, IEA based on SERPINF1 (Hsa)
